Set: RENAL ADYSPLASIA
Species: Homo sapiens
Database: Enrichr library DisGeNET
Set type: genes associated with a disease
Resource: https://www.disgenet.org

Genes (44):
- ANOS1 (anosmin 1)
- ARX (aristaless related homeobox)
- CEP55 (centrosomal protein 55)
- CFTR (CF transmembrane conductance regulator)
- COQ7 (coenzyme Q7, hydroxylase)
- CPLANE1 (ciliogenesis and planar polarity effector complex subunit 1)
- EYA1 (EYA transcriptional coactivator and phosphatase 1)
- FGFR1 (fibroblast growth factor receptor 1)
- FKRP (fukutin related protein)
- FKTN (fukutin)
- FRAS1 (Fraser extracellular matrix complex subunit 1)
- FREM1 (FRAS1 related extracellular matrix 1)
- FREM2 (FRAS1 related extracellular matrix 2)
- GATA3 (GATA binding protein 3)
- GDNF (glial cell derived neurotrophic factor)
- GLI3 (GLI family zinc finger 3)
- HOXD13 (homeobox D13)
- IFT140 (intraflagellar transport 140)
- ITGA6 (integrin subunit alpha 6)
- ITGA8 (integrin subunit alpha 8)
- ITGB4 (integrin subunit beta 4)
- JAG1 (jagged canonical Notch ligand 1)
- LARGE1 (LARGE xylosyl- and glucuronyltransferase 1)
- MBTPS2 (membrane bound transcription factor peptidase, site 2)
- NPHP3 (nephrocystin 3)
- PAX2 (paired box 2)
- PLEC (plectin)
- POMT1 (protein O-mannosyltransferase 1)
- POMT2 (protein O-mannosyltransferase 2)
- RET (ret proto-oncogene)
- RMND1 (required for meiotic nuclear division 1 homolog)
- SDCCAG8 (SHH signaling and ciliogenesis regulator SDCCAG8)
- SERPINA4 (serpin family A member 4)
- SIX1 (SIX homeobox 1)
- SIX5 (SIX homeobox 5)
- SOX8 (SRY-box transcription factor 8)
- SOX9 (SRY-box transcription factor 9)
- SPRY1 (sprouty RTK signaling antagonist 1)
- TBX1 (T-box transcription factor 1)
- TBX18 (T-box transcription factor 18)
- TP63 (tumor protein p63)
- UPK3A (uroplakin 3A)
- USP9X (ubiquitin specific peptidase 9 X-linked)
- ZNF148 (zinc finger protein 148)
